# regulation of renal sodium excretion

Organism: Homo sapiens
Source: Gene Ontology annotations
Aspect: biological process
Evidence codes: IEA electronic annotation; ISS sequence or structural similarity; NAS non-traceable author statement

Any process that modulates the amount of sodium excreted in urine over a unit of time.

Genes annotated directly (3):
- AGT (angiotensinogen): involved in, NAS PMID:17159080
- AGTR1 (angiotensin II receptor type 1): involved in, NAS PMID:17159080
- CORIN (corin, serine peptidase): involved in, ISS; IEA

Further genes annotated to more specific terms (3):
- NPPB (natriuretic peptide B)
- NPR1 (natriuretic peptide receptor 1)
- SPX (spexin hormone)

Identifier: GO:0035813
Parent terms: is a regulation of excretion; is a regulation of renal system process
Regulates: regulates renal sodium excretion
Child terms with annotated genes: negative regulation of renal sodium excretion (1); positive regulation of renal sodium excretion (2)
